BMPR1B (bone morphogenetic protein receptor type 1B)
Homo sapiens, KEA3, ARCHS4.coexp library

Content: genes co-expressed with the kinase across public RNA-seq samples

Co-expressed genes (300):
DPP6, RASSF6, HFE, STAG2, MARVELD3, HYPK, GPM6A, TSLIG1, COA8, LGI1, FHIP1A, NHSL1, RIC8B, ZNF414, MYADML, ZNF209P, GPM6B, NABP1, RNF150, ZBTB20, ZNF557, GLIS3, PARD6B, LRP2BP, EEF1A1P31,
TRIM13, CHRM5, PPM1K, ANKS1B, SLC15A2, EIF5AL1, SPATA4, MAP1LC3BP1, RPL13AP17, MORC2, RHD, LRRC69, TET2, ZNF268, MARCKSL1P2, ANK3, TTPAL, SLITRK5, FAM171B, SCAND2P, MTHFD2P1, MPV17L, IRF2BPL, LYPD4, BBS7,
NTNG1, USP38, NMD3, DNMT3A, GRM3, NAA15, MYO15A, DMAC2L, BTBD7P1, SPARCL1, METTL2A, TTC7B, PCDHA5, COMMD4, GDPGP1, GABBR2, ZNF26, SPATA17, NEK8, HSPA4, MYO9A, ARHGEF38, NOCT, SULT1A1, FAM227A,
RILPL1, SHROOM3, PDGFA, MIXL1, LIPH, GPR26, ADGRV1, NPM1P40, NPAS3, FAM184B, NEUROD2, SLITRK4, JAM2, BROX, PAQR7, ZBTB8A, SRGAP1, USP53, ZDHHC15, ALG14, ZNG1C, YIPF4, PIAS2, FLVCR1, SLC1A2,
IQCK, PCDHB1, GABRA2, APOOL, VRK3, SLCO1C1, THAP6, RANBP3L, LMOD3, CHST6, ARID3A, RAD52, CPEB1, WIPF2, PDZD7, RAD54L2, SMIM31, RYR3, ATP1B2, ETFBKMT, LPAR4, NEUROD1, OR4A1P, PLCE1, SH3RF1,
NPFFR1, INTU, HEPACAM, MRPL50P4, DAAM1, EEF1DP8, HTATSF1P1, MACC1, APOBEC3D, BCDIN3D, HS3ST1, PLAG1, SLC25A18, OR1E2, FAM107A, RPL5P11, CA5A, MAVS, CNR2, IGHV3OR16-15, SLC39A12, RPLP0P2, HEPN1, MARVELD2, ZC3H8,
RCHY1, NAALADL2, MOGAT3, PRRG3, AQP4, BUD31P1, HNRNPA1P40, MED19, OSBPL6, MYO10, ATAD3C, PDE11A, RAP1GDS1, CFAP69, DAW1, SHOX, TNFSF13B, MAFF, PDGFC, KRT8P2, MGAT4C, DNAL1, EMX2, BTN3A2, NOG,
ASB3, CD47, KCNJ2, RAB33B, SLC2A4, TIFA, PCDHGA10, IGHV3-16, GRAMD4P3, SLITRK2, COX7B, HNRNPA1P54, RNF152, RNF122, GTF2H5, CCDC170, MORF4L1P7, FGF23, NEDD4L, CEP43, TTC28, MIX23, HNRNPA3P13, CNNM2, TNRC6B,
NDUFV3, GPLD1, S1PR2, LCMT2, CRB1, MYO3B, EIF4E, SLC60A2P1, ERCC4, ZNF688, LRTM1, HSPA8P13, CEP41, TMEM68, ZNF527, CNOT6L, MAST4, GMFB, ZNG1E, GRAMD4P2, SLC1A3, ZNF891, CRIPT, ZACNP1, RNF168,
ZNF121, KLLN, CEP44, BPNT1, MARCHF6, FAM124A, DNASE1, CHST12, PON2, RPS6KA6, LRRC37A, PLD5, PBOV1, EFCAB12, ZNF827, KCNJ3, H4C15, GRAMD4P4, RAB12, RFX4, PGBD4, SLC10A7, EFNA5, PLEKHA3, RO60,
CARMIL1, CACNA1A, FGF8, NXNL2, ARHGEF26, USP8, CCDC30, SLC25A48, NEGR1, ZNF397, LPIN3, KLK11, DRC8, PTGIR, FAM221A, FAM74A3, SINHCAFP3, ARSJ, CCNI2, RAPGEF2, GJD2, TFAP4, RBM22P2, ZBTB8B, CADM1,
MMAB, TARS2P1, WNT3, CACNA1D, USP27X, ZNF302, ZNF333, NKX3-1, LIN52, DOCK7, RASGEF1B, SGMS2, WIPF3, LRAT, ETNPPL, AKR1B15, HMGN1P14, KCNN3, RPSAP48, GPR85, PCDH9, FOXP1, PPARA, SCYL3, SCRG1
